Organism: Homo sapiens
Source: KEA3, PTMsigDB library
Content: substrates from PTMsigDB

Substrates (106):
- ANAPC1 (anaphase promoting complex subunit 1)
- ANAPC4 (anaphase promoting complex subunit 4)
- ANAPC7 (anaphase promoting complex subunit 7)
- ATXN10 (ataxin 10)
- AXIN2 (axin 2)
- BCL2L1 (BCL2 like 1)
- BIRC5 (baculoviral IAP repeat containing 5)
- BORA (BORA aurora kinase A activator)
- BRCA1 (BRCA1 DNA repair associated)
- BRCA2 (BRCA2 DNA repair associated)
- BRF1 (BRF1 general transcription factor IIIB subunit)
- BUB1B (BUB1 mitotic checkpoint serine/threonine kinase B)
- CCNB1 (cyclin B1)
- CCNT1 (cyclin T1)
- CDC16 (cell division cycle 16)
- CDC23 (cell division cycle 23)
- CDC25B (cell division cycle 25B)
- CDC25C (cell division cycle 25C)
- CDC27 (cell division cycle 27)
- CDC6 (cell division cycle 6)
- CENPQ (centromere protein Q)
- CENPU (centromere protein U)
- CEP192 (centrosomal protein 192)
- CEP55 (centrosomal protein 55)
- CHEK2 (checkpoint kinase 2)
- CIP2A (cellular inhibitor of PP2A)
- CLIP1 (CAP-Gly domain containing linker protein 1)
- CLSPN (claspin)
- CTNNB1 (catenin beta 1)
- DCTN1 (dynactin subunit 1)
- DVL2 (dishevelled segment polarity protein 2)
- ERCC6L (ERCC excision repair 6 like DNA helicase)
- ESPL1 (extra spindle pole bodies like 1, separase)
- FADD (Fas associated via death domain)
- FBXO5 (F-box protein 5)
- FOXM1 (forkhead box M1)
- GORASP1 (golgi reassembly stacking protein 1)
- GTSE1 (G2 and S-phase expressed 1)
- HNRNPU (heterogeneous nuclear ribonucleoprotein U)
- HSF1 (heat shock transcription factor 1)
- IKBKB (inhibitor of nuclear factor kappa B kinase subunit beta)
- IRS1 (insulin receptor substrate 1)
- KAT7 (lysine acetyltransferase 7)
- KDM1A (lysine demethylase 1A)
- KIF2A (kinesin family member 2A)
- KIF2B (kinesin family member 2B)
- KIF2C (kinesin family member 2C)
- KIZ (kizuna centrosomal protein)
- KMT2E (lysine methyltransferase 2E (inactive))
- LRRK1 (leucine rich repeat kinase 1)
- MAD1L1 (mitotic arrest deficient 1 like 1)
- MAP2K1 (mitogen-activated protein kinase kinase 1)
- MAP2K2 (mitogen-activated protein kinase kinase 2)
- MAP9 (microtubule associated protein 9)
- MDM2 (MDM2 proto-oncogene)
- MRE11 (MRE11 double strand break repair nuclease)
- MTHFR (methylenetetrahydrofolate reductase)
- MYC (MYC proto-oncogene, bHLH transcription factor)
- NCAPH2 (non-SMC condensin II complex subunit H2)
- NEDD1 (NEDD1 gamma-tubulin ring complex targeting factor)
- NINL (ninein like)
- NPM1 (nucleophosmin 1)
- NUAK1 (NUAK family kinase 1)
- NUDC (nuclear distribution C, dynein complex regulator)
- OPTN (optineurin)
- ORC2 (origin recognition complex subunit 2)
- PCNT (pericentrin)
- PIN1 (peptidylprolyl cis/trans isomerase, NIMA-interacting 1)
- PINX1 (PIN2 (TERF1) interacting telomerase inhibitor 1)
- PKMYT1 (protein kinase, membrane associated tyrosine/threonine 1)
- PLEKHG6 (pleckstrin homology and RhoGEF domain containing G6)
- PPP1R7 (protein phosphatase 1 regulatory subunit 7)
- PPP6R2 (protein phosphatase 6 regulatory subunit 2)
- PRC1 (protein regulator of cytokinesis 1)
- PRKN (parkin RBR E3 ubiquitin protein ligase)
- PTEN (phosphatase and tensin homolog)
- PTPN1 (protein tyrosine phosphatase non-receptor type 1)
- RACGAP1 (Rac GTPase activating protein 1)
- RAD51 (RAD51 recombinase)
- RAN (RAN, member RAS oncogene family)
- RAP1GAP (RAP1 GTPase activating protein)
- RIOK2 (RIO kinase 2)
- RSF1 (remodeling and spacing factor 1)
- RUVBL1 (RuvB like AAA ATPase 1)
- SNCA (synuclein alpha)
- SNCB (synuclein beta)
- SRI (sorcin)
- STIL (STIL centriolar assembly protein)
- SUGT1 (SGT1 assembly cochaperone of MIS12 kinetochore complex)
- SUZ12 (SUZ12 polycomb repressive complex 2 subunit)
- SVIL (supervillin)
- TERF1 (telomeric repeat binding factor 1)
- TEX14 (testis expressed 14, intercellular bridge forming factor)
- TOP2A (DNA topoisomerase II alpha)
- TOPORS (TOP1 binding arginine/serine rich protein, E3 ubiquitin ligase)
- TP53BP1 (tumor protein p53 binding protein 1)
- TP73 (tumor protein p73)
- TRIOBP (TRIO and F-actin binding protein)
- TSC1 (TSC complex subunit 1)
- USP16 (ubiquitin specific peptidase 16)
- VIM (vimentin)
- WDR62 (WD repeat domain 62)
- WEE1 (WEE1 G2 checkpoint kinase)
- YAP1 (Yes1 associated transcriptional regulator)
- YY1 (YY1 transcription factor)
- ZMYM2 (zinc finger MYM-type containing 2)

Kinase: PLK1 (polo like kinase 1)
